microRNA: mmu-miR-7021-3p
Species: Mus musculus
Database: DIANA-TarBase v9

Targets supported by HITS-CLIP (5):
- Rpl23 (ribosomal protein L23)
- Srrm2 (serine/arginine repetitive matrix 2)
- Dusp4 (dual specificity phosphatase 4)
- Ldlrap1 (low density lipoprotein receptor adaptor protein 1)
- Actn4 (actinin alpha 4)
